Organism: Macaca mulatta
Source: Gene Ontology annotations
Aspect: biological process
Evidence codes: IEA electronic annotation

Genes annotated directly (1):
- TMEM150C (transmembrane protein 150C): involved in, IEA

GO term: proprioception
The series of events by which an organism senses the position, location, orientation, and movement of the body and its parts. Proprioception is mediated by proprioceptors, sensory nerve terminals found in muscles, tendons, and joint capsules, which give information concerning movements and position of the body. The receptors in the labyrinth are sometimes also considered proprioceptors.
Identifier: GO:0019230
Parent terms: is a sensory perception; part of neuromuscular process controlling posture
